Organism: Homo sapiens
Source: miEAA, NPInter precursor

microRNAs (1):
- hsa-mir-24-1

microRNA set: STK38L
